# KEGG_TRYPTOPHAN_METABOLISM

Organism: Homo sapiens
Source: MSigDB 2026.2.Hs, KEGG legacy pathways

Tryptophan metabolism

Members (40):
- ACAT2 (acetyl-CoA acetyltransferase 2)
- MAOB (monoamine oxidase B)
- ALDH3A2 (aldehyde dehydrogenase 3 family member A2)
- HADH (hydroxyacyl-CoA dehydrogenase)
- ECHS1 (enoyl-CoA hydratase, short chain 1)
- IDO2 (indoleamine 2,3-dioxygenase 2)
- ACAT1 (acetyl-CoA acetyltransferase 1)
- OGDHL (oxoglutarate dehydrogenase L)
- CYP1A2 (cytochrome P450 family 1 subfamily A member 2)
- CAT (catalase)
- ACMSD (aminocarboxymuconate semialdehyde decarboxylase)
- AADAT (aminoadipate aminotransferase)
- OGDH (oxoglutarate dehydrogenase)
- ALDH7A1 (aldehyde dehydrogenase 7 family member A1)
- WARS1 (tryptophanyl-tRNA synthetase 1)
- MAOA (monoamine oxidase A)
- ALDH2 (aldehyde dehydrogenase 2 family member)
- ALDH9A1 (aldehyde dehydrogenase 9 family member A1)
- KYNU (kynureninase)
- INMT (indolethylamine N-methyltransferase)
- AFMID (arylformamidase)
- TPH1 (tryptophan hydroxylase 1)
- TDO2 (tryptophan 2,3-dioxygenase)
- CYP1A1 (cytochrome P450 family 1 subfamily A member 1)
- ASMT (acetylserotonin O-methyltransferase)
- HADHA (hydroxyacyl-CoA dehydrogenase trifunctional multienzyme complex subunit alpha)
- WARS2 (tryptophanyl tRNA synthetase 2, mitochondrial)
- HAAO (3-hydroxyanthranilate 3,4-dioxygenase)
- ALDH1B1 (aldehyde dehydrogenase 1 family member B1)
- KMO (kynurenine 3-monooxygenase)
- AOC1 (amine oxidase copper containing 1)
- GCDH (glutaryl-CoA dehydrogenase)
- IDO1 (indoleamine 2,3-dioxygenase 1)
- TPH2 (tryptophan hydroxylase 2)
- EHHADH (enoyl-CoA hydratase and 3-hydroxyacyl CoA dehydrogenase)
- CYP1B1 (cytochrome P450 family 1 subfamily B member 1)
- AOX1 (aldehyde oxidase 1)
- DDC (dopa decarboxylase)
- AANAT (aralkylamine N-acetyltransferase)
- IL4I1 (interleukin 4 induced 1)

Exact source: hsa00380
